GO term: DNA-binding transcription factor activity, RNA polymerase II-specific
Species: Danio rerio
Database: Gene Ontology annotations
Description: A DNA-binding transcription factor activity that modulates the transcription of specific gene sets transcribed by RNA polymerase II.
Identifier: GO:0000981
Synonyms: RNA polymerase II transcription factor activity, sequence-specific DNA binding; RNA polymerase II transcription factor activity, sequence-specific transcription regulatory region DNA binding; sequence-specific DNA binding RNA polymerase II transcription factor activity
Parent terms: is a DNA-binding transcription factor activity
Child terms with annotated genes: DNA-binding transcription repressor activity, RNA polymerase II-specific (50); DNA-binding transcription activator activity, RNA polymerase II-specific (53); nuclear receptor activity (51)
Aspect: molecular function
Evidence codes: IBA biological aspect of ancestor; IDA direct assay; IEA electronic annotation; IGI genetic interaction; IMP mutant phenotype; IPI physical interaction; ISS sequence or structural similarity; TAS traceable author statement

Genes annotated directly (35):
- arxa (aristaless related homeobox a): enables, IEA; ISS; IBA
- ascl1a (achaete-scute family bHLH transcription factor 1a): enables, IPI with mycb (part of regulation of transcription by RNA polymerase II; has input mycb) PMID:30606747; IBA
- cebp1 (CCAAT/enhancer binding protein (C/EBP) 1): enables, IDA PMID:27268086; IGI with myb PMID:27268086
- clocka (clock circadian regulator a): enables, IDA PMID:28687631; IDA (part of positive regulation of transcription by RNA polymerase II; occurs in chromatin) PMID:28687631; IEA; IBA
- eomesa (eomesodermin homolog a): enables, IDA PMID:16198294
- foxh1 (forkhead box H1): contributes to, TAS (part of endodermal cell fate specification; part of transforming growth factor beta receptor signaling pathway; part of mesodermal cell fate specification) PMID:28887217; TAS (part of transforming growth factor beta receptor signaling pathway; part of mesodermal cell fate specification) PMID:28887217 | enables, IDA PMID:17306248; IGI with ZFIN:ZDB-MRPHLNO-070529-5 PMID:17306248; IMP PMID:17306248; IBA
- foxn4 (forkhead box N4): enables, ISS
- gli1 (GLI family zinc finger 1): enables, IDA (part of positive regulation of transcription by RNA polymerase II; occurs in chromatin; has input zic2b) PMID:29719254; IDA (part of positive regulation of transcription by RNA polymerase II; occurs in chromatin; has input lin28ab) PMID:29719254; IDA (part of positive regulation of transcription by RNA polymerase II; occurs in chromatin; has input ascl1a) PMID:29719254; IDA (part of positive regulation of transcription by RNA polymerase II; occurs in chromatin; has input foxn4) PMID:29719254; 1 more
- her2 (hairy-related 2): enables, IDA PMID:25446033; IDA (part of negative regulation of transcription by RNA polymerase II; occurs in chromatin; has input dtx1) PMID:26714454
- her8a (hairy-related 8a): enables, IDA (part of negative regulation of transcription by RNA polymerase II; occurs in chromatin; has input dtx1) PMID:26714454; IBA
- hoxa13a (homeobox A13a): enables, IDA PMID:19222565; IEA; IBA
- hoxa13b (homeobox A13b): enables, IDA PMID:19222565; IEA; IBA
- insm1a (INSM transcriptional repressor 1a): enables, IMP (part of negative regulation of transcription by RNA polymerase II; has input mycb) PMID:30606747
- irf5 (interferon regulatory factor 5): enables, IDA PMID:20637800; IBA
- irf7 (interferon regulatory factor 7): enables, IDA PMID:20637800; IBA
- klf1 (KLF transcription factor 1): enables, IMP (occurs in cardiac muscle cell) PMID:33833125; IBA
- klf6a (KLF transcription factor 6a): enables, IDA PMID:28803829; IDA (part of regulation of transcription by RNA polymerase II; occurs in chromatin; has input ccl25b) PMID:28803829; IBA
- lef1 (lymphoid enhancer binding factor 1): enables, TAS (part of regulation of transcription by RNA polymerase II) PMID:17215296
- mef2ca (myocyte enhancer factor 2ca): contributes to, TAS PMID:28586646 | enables, IBA
- myb (MYB proto-oncogene, transcription factor): enables, IDA PMID:27268086; IGI with cebp1 PMID:27268086; IBA
- mycb (MYC proto-oncogene, bHLH transcription factor b): enables, IPI with lin28ab (part of negative regulation of transcription by RNA polymerase II; has input lin28ab) PMID:30606747; IPI with ascl1a (part of positive regulation of transcription by RNA polymerase II; has input ascl1a) PMID:30606747; ISS; IBA
- nr1i2 (nuclear receptor subfamily 1, group I, member 2): enables, IDA PMID:16197547
- pax6b (paired box 6b): enables, IDA PMID:18282108; IDA PMID:9831649; IEA; IBA
- rela (RELA proto-oncogene, NF-kB subunit a): enables, IDA PMID:19307597; IBA
- rxrba (retinoid x receptor, beta a): contributes to, IDA PMID:7565671
- rxrbb (retinoid x receptor, beta b): enables, IDA PMID:7565671
- six1a (SIX homeobox 1a): enables, IMP PMID:21745464; IEA; IBA
- smad2 (SMAD family member 2): contributes to, TAS (part of endodermal cell fate specification; part of transforming growth factor beta receptor signaling pathway; part of mesodermal cell fate specification) PMID:28887217; TAS (part of transforming growth factor beta receptor signaling pathway; part of mesodermal cell fate specification) PMID:28887217 | enables, IMP PMID:17306248; IDA (occurs in nucleus) PMID:28778986; IBA
- smad4a (SMAD family member 4a): contributes to, TAS (part of endodermal cell fate specification; part of transforming growth factor beta receptor signaling pathway; part of mesodermal cell fate specification) PMID:28887217; TAS (part of transforming growth factor beta receptor signaling pathway; part of mesodermal cell fate specification) PMID:28887217 | enables, IBA
- sox21a (SRY-box transcription factor 21a): enables, IMP PMID:15037315
- tcf7 (transcription factor 7): enables, TAS (part of regulation of transcription by RNA polymerase II) PMID:17215296
- tcf7l1a (transcription factor 7 like 1a): enables, TAS (part of regulation of transcription by RNA polymerase II) PMID:17215296; IBA
- tcf7l1b (transcription factor 7 like 1b): enables, TAS (part of regulation of transcription by RNA polymerase II) PMID:17215296; IBA
- tfap2a (transcription factor AP-2 alpha): enables, IGI with mitfa PMID:28249010; IMP PMID:28249010; TAS PMID:28249010
- trip6 (thyroid hormone receptor interactor 6): contributes to, TAS PMID:28586646

Genes annotated directly: enables, IEA (62):
lhx6b, hoxd12a, pax7b, pax10, cux2b, hoxc11b, lyl1, alx3, hoxc9a, sox12, nkx2-5, mkxb, pou2f1a, nr4a1, hlx1, alx4b, nkx3-1, hoxd9a, nkx3-2, pou2f2a, hoxc12b, vdrb, hoxb9a, pbx2, nr1h3,
irx3b, cux1a, hoxa9b, clockb, npas2, pparaa, irx1a, vsx2, alx4a, six9, dbx1a, vezf1a, etv6, meox2b, alx1, pbx1b, mazb, vdra, tlx3b, dbx1b, vsx1, six5, cux2a, cdx4, uncx4.1,
otpb, pou2f1b, pparda, stat6, uncx, dbx2, lmx1bb, lmx1al, hoxa9a, mnx2b, si:dkey-43p13.5, hhex

Genes annotated directly: enables, IBA (366):
si:ch211-261d7.6, si:ch73-158p21.7, si:ch211-253b8.2, dmtf1, scxb, si:ch73-221f6.3, sox8a, prdm4, hey1, si:dkey-34m19.3, zgc:162962, hivep2b, neurod4, tbx3a, smad1, gatad2b, znf1162, si:ch211-198a12.6, epas1a, hivep1, si:ch211-207i20.2, zgc:113119, foxd3, si:ch211-276c2.4, wiza,
rfx4, neurod6b, npas3, mafa, irf3, wizb, bhlha9, spi1a, hoxa11a, hlfb, zgc:171673, myod1, tshz3a, cc2d1a, fosl1b, si:zfos-932h1.3, arnt, pou6f2, tbx2b, crebrf, znf569l, irf6, rfx6, heyl, tbx1,
her4.3, si:rp71-45k5.2, msgn1, si:dkey-226l10.6, fosaa, zeb1a, stat3, zbtb18, myclb, si:ch211-89o9.6, elf3, creb1b, sim1a, znf1167, si:ch211-117k10.3, zbtb11, si:cabz01071912.2, zfx, si:cabz01071911.4, zbtb47a, tbx20, rfx2, nfatc2a, mef2cb, znf1174,
onecutl, foxj2, e2f7, foxc1a, ebf2, wu:fe17e08, klf5b, gatad2ab, znf648, tp53, drll.2, hnf1bb, hivep3b, nacc1a, purbb, si:ch73-367f21.6, lrrfip1b, pogza, her4.4, fosb, tfdp1b, mixl1, olig1, foxj1b, neurod6a,
znf1008, zbtb8a, znf280d, mnta, znf644a, fli1, si:dkey-262g12.10, mafk, sp9, znf1053, bach2b, znf16l, mxd3, etv5b, osr2, hnf1ba, foxc1b, batf, si:dkey-77f5.8, drl, tbx3b, mycla, sox5, si:ch211-241e1.5, yy1b,
cicb, e2f5, jdp2b, znf1077, e2f8, pax2a, hif1al2, glis3, foxe1, zhx3a, mafga, si:dkeyp-53d3.5, irf4a, si:ch211-148l7.4, tbx6, znf995, si:ch211-246m6.4, onecut2, stat2, znf292b, im:7147486, zgc:172128, sall3b, sp3a, mxd1,
si:cabz01054394.6, znf1003, helt, fosl1a, egr2a, purab, npas1, zhx2b, csrnp2, nfatc2b, znf408, etv4, erfl1, atoh1a, foxl3, elk4, si:dkeyp-53d3.3, tcf21, prdm2a, cica, foxo1b, tfap4, znf1102, si:dkeyp-2e4.5, si:dkey-253d23.2,
foxq1a, tshz1, erfl3, klf11a, e2f1, ovol1a, atmin, hey2, si:ch73-40a17.4, tbx22, sp100.1, zgc:173713, fezf2, bhlhe22, si:ch211-212k18.5, ascl1b, tbx15, rfx3, atoh1c, znf219, dachb, si:ch211-79k12.2, foxf2b, zbtb12.1, creb3l1,
atf6, csrnp1a, foxa, znf384a, zgc:171422, foxj1a, carf, bmal2, wu:fb93c02, zgc:173705, nfe2, creb3l2, znf536, zgc:101130, znf1046, smad10a, znf1136, bmal1b, foxd1, sp8b, egr1, casz1, si:ch211-202h22.10, rfx7b, foxo1a,
zgc:173721, smad9, mafba, si:dkey-237m9.1, her8.2, spi2, si:ch73-221f6.1, mybl1, znf711, spdef, mybl2a, hand2, e2f3, si:ch211-153j24.3, si:ch73-144d13.5, atoh7, mxi1, znf770, bcl6aa, hoxd4a, znf1078, hbp1, prdm2b, myt1a, mxd4,
ebf1a, onecut3a, znf1117, znf292a, creb3l3a, nfx1, etv5a, sp100.3, myf6, irf9, mgaa, znf143b, klf3, nrf1, zbtb22b, znf652, si:dkey-14k9.3, sox9a, si:dkey-57k17.1, si:ch73-144d13.7, neurod1, stat4, nfyal, creb3l3l, si:ch1073-224n8.1,
fev, znf217, csrnp1b, si:ch73-109d9.3, creb5a, sp1, si:ch1073-127d16.1, sall1a, neurog1, im:7153199, si:cabz01071907.1, neurod2, crema, nfya, im:7160358, foxf1, zbtb21, zbtb3, klf2a, zbtb41, si:dkey-30f3.2, si:ch211-161m3.6, prdm15, zbtb44, cc2d1b,
tcf12, znf1040, foxo4, si:ch211-223a21.4, foxa2, sp6, pax1b, fli1rs, hivep2a, zbtb22a, si:ch211-241b2.4, ptf1a, purba, osr1, si:dkey-79d12.4, purg, npas4l, ebf3a, tbx21, smad5, sebox, zbtb35, si:ch211-142b24.6, tbx16l, si:dkey-66i24.8,
foxj3, hic2, elf1, satb1b, jund, tbx2a, mafaa, znf281b, skor1b, dmrt1, sp3b, zgc:162972, elf2b, arnt2, si:ch73-266f23.3, si:cabz01054394.7, si:cabz01021433.2, dmrta2, zgc:153115, znf143a, pou6f1, znf1069, scxa, foxd2, si:dkey-210j14.3,
tbxta, egr2b, tcf23, irf2b, rfx1b, rbpjl, tfe3b, zbtb46, e2f4, msc, si:cabz01054394.5, deaf1, sp2, fosl2l, hivep3a, elk1

Genes annotated directly: enables, IEA; IBA (135):
- prrx1b (paired related homeobox 1b)
- isl2a (ISL LIM homeobox 2a)
- emx1 (empty spiracles homeobox 1)
- pou3f1 (POU class 3 homeobox 1)
- lmx1a (LIM homeobox transcription factor 1, alpha)
- dlx6a (distal-less homeobox 6a)
- hoxb7a (homeobox B7a)
- nkx1-2b (NK1 homeobox 2b)
- pou3f3a (POU class 3 homeobox 3a)
- nkx1-2a (NK1 homeobox 2a)
- lhx2b (LIM homeobox 2b)
- irx4b (iroquois homeobox 4b)
- hoxb1b (homeobox B1b)
- lhx9 (LIM homeobox 9)
- otx2a (orthodenticle homeobox 2a)
- hoxb3a (homeobox B3a)
- otx1 (orthodenticle homeobox 1)
- hmx3b (H6 family homeobox 3b)
- lbx1a (ladybird homeobox 1a)
- pax7a (paired box 7a)
- hoxd10a (homeobox D10a)
- hoxc13a (homeobox C13a)
- zfhx4 (zinc finger homeobox 4)
- dlx1a (distal-less homeobox 1a)
- pou5f3 (POU domain, class 5, transcription factor 3)
- hoxd13a (homeobox D13a)
- prop1 (PROP paired-like homeobox 1)
- gsc (goosecoid)
- hoxc1a (homeobox C1a)
- hoxc5a (homeobox C5a)
- hoxb4a (homeobox B4a)
- hoxb5b (homeobox B5b)
- hoxc13b (homeobox C13b)
- pnx (posterior neuron-specific homeobox)
- nkx6-3 (NK6 homeobox 3)
- pax3b (paired box 3b)
- hoxa10b (homeobox A10b)
- rx2 (retinal homeobox gene 2)
- gata3 (GATA binding protein 3)
- crx (cone-rod homeobox)
- hoxc11a (homeobox C11a)
- en2a (engrailed homeobox 2a)
- en1a (engrailed homeobox 1a)
- barx2 (BARX homeobox 2)
- otx2b (orthodenticle homeobox 2b)
- en2b (engrailed homeobox 2b)
- hoxc6b (homeobox C6b)
- rx1 (retinal homeobox gene 1)
- tlx3a (T cell leukemia homeobox 3a)
- dmbx1b (diencephalon/mesencephalon homeobox 1b)
- msx2b (muscle segment homeobox 2b)
- gata2a (GATA binding protein 2a)
- pitx3 (paired-like homeodomain 3)
- lhx2a (LIM homeobox 2a)
- msx2a (muscle segment homeobox 2a)
- pitx2 (paired-like homeodomain 2)
- hmx4 (H6 family homeobox 4)
- hoxb8a (homeobox B8a)
- hoxd11a (homeobox D11a)
- vax2 (ventral anterior homeobox 2)
- gata2b (GATA binding protein 2b)
- lhx4 (LIM homeobox 4)
- lbx2 (ladybird homeobox 2)
- pou3f2b (POU class 3 homeobox 2b)
- dlx4b (distal-less homeobox 4b)
- nkx6-2 (NK6 homeobox 2)
- srfa (serum response factor a)
- hoxb2a (homeobox B2a)
- pou3f3b (POU class 3 homeobox 3b)
- hoxb5a (homeobox B5a)
- hoxb8b (homeobox B8b)
- hoxc8a (homeobox C8a)
- vax1 (ventral anterior homeobox 1)
- lhx3 (LIM homeobox 3)
- isl2b (ISL LIM homeobox 2b)
- hmx3a (H6 family homeobox 3a)
- zfhx3b (zinc finger homeobox 3b)
- bsx (brain specific homeobox)
- msx1b (muscle segment homeobox 1b)
- msx3 (muscle segment homeobox 3)
- gata1b (GATA binding protein 1b)
- pou4f3 (POU class 4 homeobox 3)
- lhx5 (LIM homeobox 5)
- lhx8b
- evx1 (even-skipped homeobox 1)
- zfhx3a (zinc finger homeobox 3a)
- six1b (SIX homeobox 1b)
- hoxb6a (homeobox B6a)
- pou2f2b (POU class 2 homeobox 2b)
- hoxd3a (homeobox D3a)
- irx4a (iroquois homeobox 4a)
- lbx1b (ladybird homeobox 1b)
- hoxa2b (homeobox A2b)
- dlx3b (distal-less homeobox 3b)
- hoxb13a (homeobox B13a)
- hoxc3a (homeobox C3a)
- rax (retina and anterior neural fold homeobox)
- nkx2.2a (NK2 homeobox 2a)
- dmbx1a (diencephalon/mesencephalon homeobox 1a)
- zfhx2 (zinc finger homeobox 2)
- hoxb10a (homeobox B10a)
- lhx1a (LIM homeobox 1a)
- hoxb6b (homeobox B6b)
- hoxa1a (homeobox A1a)
- hoxa3a (homeobox A3a)
- hoxa11b (homeobox A11b)
- hoxa5a (homeobox A5a)
- dlx2b (distal-less homeobox 2b)
- hoxc10a (homeobox C10a)
- nkx3.3 (NK3 homeobox 3)
- meox2a (mesenchyme homeobox 2a)
- hoxb1a (homeobox B1a)
- irx5a (iroquois homeobox 5a)
- eve1 (even-skipped-like1)
- dlx5a (distal-less homeobox 5a)
- hoxa4a (homeobox A4a)
- hoxc6a (homeobox C6a)
- pou2f3 (POU class 2 homeobox 3)
- arxb (aristaless related homeobox b)
- tal2 (T-cell acute lymphocytic leukemia 2)
- shox (shox homeobox)
- phox2a (paired like homeobox 2A)
- pax6a (paired box 6a)
- tlx2 (T cell leukemia homeobox 2)
- nkx2-9 (NK2 homeobox 9)
- dlx2a (distal-less homeobox 2a)
- isl1a (ISL LIM homeobox 1a)
- hoxc4a (homeobox C4a)
- tal1 (T-cell acute lymphocytic leukemia 1)
- phox2ba (paired like homeobox 2Ba)
- meox1 (mesenchyme homeobox 1)
- barx1 (BARX homeobox 1)
- dlx4a (distal-less homeobox 4a)
- irx6a (iroquois homeobox 6a)
- hmx2 (H6 family homeobox 2)

Genes annotated directly: enables, IBA; IEA (6):
- maza (MYC-associated zinc finger protein a (purine-binding transcription factor))
- foxk2b (forkhead box K2b)
- foxk2a (forkhead box K2a)
- stat1b (signal transducer and activator of transcription 1b)
- ebf1b (EBF transcription factor 1b)
- nr4a3 (nuclear receptor subfamily 4, group A, member 3)

Genes annotated directly: enables, ISS; IBA (5):
- foxi3a (forkhead box I3a)
- foxi3b (forkhead box I3b)
- myca (MYC proto-oncogene, bHLH transcription factor a)
- npas4a (neuronal PAS domain protein 4a)
- tbx5a (T-box transcription factor 5a)

Further genes annotated to more specific terms (113):
rxrgb, gper1, atf5b, hnf4g, paqr7b, si:dkeyp-2e4.2, rxrab, rorab, esr2a, insm1b, zbtb16b, rxrga, zgc:174310, insm2, tgif2, nr1d1, esrra, prox1a, sox18, esrrga, sox1a, sox3, prdm1b, pbx3a, thrb,
nkrf, atf4a, thraa, nr2f1a, rreb1b, tfcp2l1, zc3h6, zbtb10, zbtb16a, kcnip3a, znf740a, ubp1, rreb1a, si:dkey-182i3.10, nr1h5, zbtb48, nr2f5, aebp1b, znf1007, si:cabz01069015.1, vrtn, prdm16, si:ch211-155e24.3, raraa, sox19a,
prdm1c, abhd2a, zbtb39, e4f1, gmeb2, wu:fd12e08, zgpat, rarga, nr1d4a, abhd2b, sox19b, zbtb34, aebp1a, meis2a, nfyba, znf423, bcl6ab, tfcp2, mtf1, znf750, sox1b, rorc, paqr7a, tfap2e, roraa,
irf2bp2b, nr1d2a, znf281a, grhl2a, ehf, znf628, esrrgb, nr2f1b, rarab, foxp4, sox14, thrab, zgc:171506, nr6a1b, nr2f6b, rxraa, si:ch73-299h12.6, zc3h4, nr5a2, esrrb, mynn, znf276, rorcb, nr6a1a, foxp1b,
esr1, hnf4a, esrrd, tfap2d, sox21b, esr2b, si:ch73-299h12.8, zbtb2b, rargb, sox2, gmeb1, zbtb24, znfl2a
